Organism: Homo sapiens
Source: Probes & Drugs

Targets (32):
- ADORA3 (adenosine A3 receptor): cellular pActivity 5.4
- ADRA1B (adrenoceptor alpha 1B): biochemical pActivity 5.47
- ADRA2A (adrenoceptor alpha 2A): cellular pActivity 6.24
- ADRA2B (adrenoceptor alpha 2B): cellular pActivity 5.97
- ADRA2C (adrenoceptor alpha 2C): cellular pActivity 6.25
- ADRB3 (adrenoceptor beta 3): cellular pActivity 5.31
- AMPC: biochemical pActivity 6.15
- CHRM1 (cholinergic receptor muscarinic 1): cellular pActivity 6.1
- CHRM2 (cholinergic receptor muscarinic 2): cellular pActivity 5.66
- CHRM3 (cholinergic receptor muscarinic 3): cellular pActivity 6.02
- CHRM4 (cholinergic receptor muscarinic 4): cellular pActivity 6.21
- CHRM5 (cholinergic receptor muscarinic 5): cellular pActivity 5.82
- CYP2D6 (cytochrome P450 family 2 subfamily D member 6 (gene/pseudogene)): cellular pActivity 5.0
- DRD3 (dopamine receptor D3): cellular pActivity 6.12
- EBP (EBP cholestenol delta-isomerase): biochemical pActivity 9.0
- EGFR (epidermal growth factor receptor): cellular pActivity 5.98
- ERBB2 (erb-b2 receptor tyrosine kinase 2): cellular pActivity 5.78
- ESR1 (estrogen receptor 1): modulator; cellular pActivity 8.61; drug target
- FFP: biochemical pActivity 4.3
- FYN (FYN proto-oncogene, Src family tyrosine kinase): cellular pActivity 5.6
- HTR2A (5-hydroxytryptamine receptor 2A): cellular pActivity 5.76
- HTR2B (5-hydroxytryptamine receptor 2B): cellular pActivity 5.96
- HTR2C (5-hydroxytryptamine receptor 2C): cellular pActivity 6.04
- HTR6 (5-hydroxytryptamine receptor 6): cellular pActivity 5.98
- KCNH6 (potassium voltage-gated channel subfamily H member 6): biochemical pActivity 6.8
- PTGS1 (prostaglandin-endoperoxide synthase 1): cellular pActivity 6.46
- RORC (RAR related orphan receptor C): biochemical pActivity 4.7
- SIGMAR1 (sigma receptor chaperone 1): biochemical pActivity 8.1; cellular pActivity 7.73
- SLC6A2 (solute carrier family 6 member 2): cellular pActivity 6.06
- SLC6A3 (solute carrier family 6 member 3): cellular pActivity 6.16
- SLC6A4 (solute carrier family 6 member 4): cellular pActivity 6.34
- TACR2 (tachykinin receptor 2): cellular pActivity 5.58

Compound: enclomiphene
